sequence-specific double-stranded DNA binding (GO:1990837)
Caenorhabditis elegans, WormEnrichr library GO Molecular Function 2018

Set type: genes annotated to a Gene Ontology molecular function

Genes (34):
- unc-39 (Homeobox protein unc-39)
- tbp-1 (TATA-box-binding protein)
- pola-1 (DNA polymerase)
- hlh-27 (BHLH domain-containing protein)
- cdc-6 (Cell division control protein)
- pqn-80 (HUN domain-containing protein;Hpc2-related domain-containing protein)
- evl-18 (Cell division control protein 45 homolog)
- orc-5 (Origin recognition complex subunit 5 C-terminal domain-containing protein)
- lin-22 (Helix-loop-helix protein lin-22)
- orc-2 (Origin recognition complex subunit 2)
- nono-1 (NOPS domain-containing protein;RRM domain-containing protein)
- hlh-25 (Helix-loop-helix protein 25)
- nhr-25 (Nuclear hormone receptor family member nhr-25)
- hsf-1 (Heat shock transcription factor hsf-1)
- nhr-48 (Nuclear hormone receptor family member nhr-48;Nuclear receptor domain-containing protein)
- nhr-277 (Nuclear receptor)
- ceh-32 (Homeobox protein ceh-32)
- plp-1 (Transcriptional activator plp-1)
- nhr-85 (Nuclear hormone receptor family member nhr-85)
- nhr-8 (Nuclear hormone receptor family member nhr-8)
- nhr-3 (Nuclear hormone receptor family member nhr-3)
- nhr-258 (Nuclear Hormone Receptor family)
- ces-2 (Transcription factor ces-2)
- plp-2 (DUF3467 domain-containing protein)
- ceh-88 (Homeobox domain-containing protein)
- daf-12 (Nuclear hormone receptor HR3;Nuclear hormone receptor family member daf-12)
- mcm-10 (Protein MCM10 homolog)
- ceh-34 (Homeobox protein ceh-34)
- orc-1 (Origin recognition complex subunit 1)
- unc-120 (Serum response factor homolog)
- unc-55 (Nuclear hormone receptor unc-55)
- ceh-33 (Homeobox protein ceh-33)
- nhr-38 (Nuclear receptor domain-containing protein)
- sex-1 (Steroid hormone receptor family member cnr14)
